Term: placenta (part 2 of 3)
Species: Sus scrofa
Database: TISSUES (Jensen lab), experiments channel; confidence from 1 to 5
Description: The vascular organ in mammals except monotremes and marsupials that unites the fetus to the maternal uterus and mediates its metabolic exchanges through a more or less intimate association of uterine mucosal with chorionic and usually allantoic tissues; also: an analogous organ in another animal.
Identifier: BTO:0001078
Parent terms: is a internal female genital organ; part of fetus
Aspect: BrendaTissueOBO

Genes annotated directly: confidence 0, Array, continued:
HMGA2, TMEM126B, ADAMTS4, DSG1, UBQLN4, C12orf65, ANAPC5, PI16, LOC110259265, STARD13, SRCIN1, GCC2, NMUR1, SLC20A2, UNC13D, CAMK2N1, SCNN1G, PSPH, ZBTB37, USP11, PECR, ERMAP, PKIA, SYCE2, RXYLT1,
CEP57, TOR2A, SPC25, ALKBH8, SLC38A10, LOC100156664, PCCA, ERMARD, AKT2, PEAR1, LOC100512181, PDE9A, LSM11, ENHO, FAM149B1, PRICKLE3, WHAMM, SLC35F3, MTRR, AS3MT, SNRNP35, MDGA2, PCLAF, PTCD2, ALDH1A2,
TMEM8B, FGF12, MIPEP, METTL14, ZSWIM6, DDX56, NR1I2, TPRG1L, GPR68, VMO1, KCTD7, DNAJC15, PICK1, RADIL, POLE3, NDUFS5, FAM89A, LOC100512210, TPT1, KCNK17, SCN4A, SRPK2, ISOC2, ENDOV, POU3F4,
MFSD8, DNASE1L3, CKS2, PPM1M, MIR181B-2, CAMKK1, SEMA3G, COASY, COL4A6, ADAMTS20, ARRDC3, NKX2-4, CCDC81, CLEC2B, MMP24, LIG4, AOAH, UXT, TMEM168, PLAU, MMS22L, DNAAF8, AFG2B, ENTREP2, LCORL,
RRP1B, RCC1L, SLC35E2, ANKRD42, ADAMTS16, CCNB2, I3LN83_PIG, FMN2, INKA2, PPARGC1B, PHTF1, TREM1, PEF1, DACH1, RNF157, SELENOO, SUGT1, ANKRD11, TRIM44, PCGF1, NDC1, DES, LRRC3C, CYB5D2, SGF29,
NUP62, DTNBP1, ZNF346, GFER, VWA2, GCNT7, NRDE2, C12H17orf75, SORBS3, LCOR, PRAP1, HPN, DZANK1, EBNA1BP2, C7, HEMK1, DOLPP1, LOC100152710, BCCIP, PFDN5, AAAS, CASP10, CECR2, TLR6, SDC3,
NEK6, GNB1L, DYNC1I2, DNAJB4, ATP6V1G2, PLPP6, PRPF3, ARHGEF11, ABTB3, MKRN1, TRMT9B, NUDT14, MMP23, ADCY5, GFRA4, RAB34, MNDA, EEF1E1, FBXO22, A0A5G2RNA6_PIG, RASEF, TBC1D14, CSF2, EFCAB7, UTP3,
NUP42, NAALAD2, CYB561D2, ASF1A, MCUB, LIN37, LOC100157018, PARP12, CGRRF1, FAM3B, TYW5, C4H8orf33, PRND, CLASRP, MEGF11, KCNN3, F1RN91_PIG, KCNG1, MIR149, GNL3, CDK3, HHIPL2, MRE11, ABHD18, RHOD,
MYO1G, I3LM43_PIG, GPC6, ZBTB24, ARHGEF7, CEP89, TNFSF12, GPATCH4, RHOBTB3, NME3, ADAMTS2, ELAC2, TMEM129, SEZ6L, LDLRAD2, ONECUT2, NDUFAF3, WBP2, SUV39H1, MIR187, BDKRB2, FOXF2, RTN4RL1, OTULIN, ARHGAP24,
LOC110255217, C21orf62, CCDC9, NMRAL1, UTP6, CNOT10, PIAS4, NKX2-8, TBC1D17, LOC100624136, EXPH5, NCKIPSD, CEP250, ACE2, MAGI2, CELA2, RUNX1T1, CCL24, PRM2, BET1, LOC100513259, DTWD1, NTM, MSI2, FAM53C

Genes annotated directly: confidence 1, Array (4231):
MTMR1, TMEM243, ACVRL1, ANK3, RPP21, SLC13A3, XIAP, TBC1D31, VCF1, EDC3, ANKFY1, LOC100514282, RBMS1, RHPN2, FFAR4, MTCH1, UBL7, AVPI1, CD79A, MTREX, TRAF4, LYZL6, NEDD1, ZFPM2, PTBP2,
GOSR2, MTHFSD, OGT, SLA-DQB1, ARSL, MDM4, WDR47, DLST, ARHGAP42, FUNDC2, PTPRB, C20orf194, SUPV3L1, C1orf198, TMEM181, ITGB2, CNNM2, PPWD1, MAPRE2, GCM1, R3HDM1, TMEM109, LOC100513346, KCTD12, MROH1,
LOC100153205, MSX1, CAVIN3, SPINT1, BROX, PJA1, GTF3C6, DESI2, CCDC149, MOSPD3, LPAR1, SRSF11, ADGRL4, STXBP1, IKZF2, ZNF215, OSBPL10, LEPROT, MBTPS1, MPHOSPH9, SUPT4H1, CDC27, SRP68, PHKA2, RAPGEF4,
KDM1B, ARID1A, CLIP2, RGCC, NAMPT, PTN, TANGO2, EN2, ANXA7, RBBP6, DAGLA, EPHA5, SCFD1, ARFIP1, TMTC1, SSTR5, ZNF507, EIF3A, CYGB, OPHN1, NHSL3, BCL6B, PLIN2, BICRAL, DNAJA3,
SEC11A, SCAF11, MBNL2, SPON1, GCLM, MYCT1, CMTR1, STC1, COX5B, SLC41A1, SLC16A11, LSM14A, STAG2, EXOSC6, NDUFB1, CMAS, LY75, FAM20A, HNRNPA2B1, PITRM1, COX15, IRS1, PLXNC1, ZBTB41, ST3GAL3,
RNF103, SYNPO2, SF3A3, COG8, DIO2, ACADM, KIF3C, GLIPR1, ZNF106, HSPB8, GADD45G, NFKBIZ, PSMC5, ZNF516, LIMK1, PRSS12, SNRPD2, ZNF827, HOXA2, CFB, ITGB5, RUFY2, FAM8A1, RMI2, QPCT,
SLC38A5, ARHGEF5, WWP2, CHGA, FECH, HS2ST1, MCM2, C10orf90, JADE3, MSH4, MRRF, LIG3, PFKL, PTK7, LONP2, FABP5, PLCD1, ADGRL1, SSR4, TLK1, LIMS1, EPB41L2, OSBPL1A, KSR1, CCDC93,
SOCS6, SKAP2, TMEM131, RPL38, PARP2, ZRANB1, ANKRD10, CDKN2B, CDC7, SRCAP, ZNF609, SLC35B1, ARID5A, NIPBL, FAM120C, RUBCNL, PIGC, MRS2, ARIH2, GYG1, RIGI, MCMBP, GPAT3, ANO6, SH3KBP1,
SYAP1, INPP5B, UFD1, LOC100522080, HDDC3, SLC16A14, NUCB2, PCNX1, GPATCH2, RNF170, GDF9, TGFBR3, PHF2, ADK, RTN4IP1, TUBGCP3, TPX2, GUSB, FKBP14, ST3GAL2, PTPN9, ROGDI, VTA1, RAB19, ssc-miR-150,
SAP30BP, RBL2, GGACT, NFKB1, STK16, TXLNG, ATXN7, PDSS2, ATG16L1, ASAP3, EFTUD2, PHLDA1, GOLM2, MTF1, SLC35A5, DNAJB3, RAP2C, TMED5, FAM120A, ACSL3, NFXL1, SLC22A3, TSPAN9, IRF2, TWF2,
SGSH, TNFRSF19, NAA35, RDH16, TMLHE, KLHL18, LOC100736566, SSH1, CREBZF, PRKAB1, DAAM2, SERPINE2, HAS2, RAB35, CCDC90B, TBL2, TRANK1, GSG1L, SHQ1, AHCYL1, LOC100523244, CD99L2, COPS3, COL4A1, LOC100152206,
B4GALT3, GGNBP2, PTPRU, RNF19A, TIMM8B, CD36, DENND5A, ADAMTS10, GALNT1, TPCN1, SREK1IP1, RCOR1, EMC8, RPS8, VHL, SGK2, PAQR3, MRPS34, ALG6, EFCAB14, EBF3, ACADS, SP3, GPX7, BNIP2,
SLC25A25, MGAT5, PRKCA, PEX13, UBE2B, WDR20, DIPK2A, GTPBP2, GALT, PCSK1N, ABHD3, INF2, C5orf30, MFSD2A, SUN2, MRTFA, LMO4-2, SRC, NOS2, DUSP16, EHD1, SNX2, FXYD6, CHST2, SP1,
TIMCC, TMCC1, PDCL3, ROCK1, STARD4, MYBL2, FYTTD1, PSKH1, EP300, SLC35A2, ZNF70, DUSP11, POLR2G, NFIB, FOXQ1, CDK9, DOC2A, NRSN2, ADCY6, C11orf52, NPPC, STAMBP, PPP1R3C, PLOD1, SEM1,
NPTN, DFFA, P2RY1, IFT172, PSMD6, PRELP, RHOB, TIPARP, RTRAF, EHBP1, EFEMP1, SPAST, FMO5, ARFGEF1, KDM4A, JMY, ZNF398, CAMK2D, STAM, TJP2, SLC25A13, ADGB, ADGRG6, SUPT5H, FLRT2,
K7GKB8_PIG, PSMD11, SCD5, RPL32, NUP85, CWF19L1, PBXIP1, GNAI3, H2AW, H2AC20, ROR1, ADGRD1, RAB3GAP2, DCHS1, TCF25, TRA2A, RFX7, SLC17A5, NXF1, UBTD2, SEC24B, CCN3, RACGAP1, APPL2, TMEM255A,
LHPP, CHDH, CDC25A, WHR1, RHOU, HDAC6, PSEN2, PLEKHH1, ACTR1B, CNOT4, UFC1, ZCCHC17, XPO5, ATXN7L3, GOLGA2, CERS2, DELE1, PHC3, TUBB4A, DPAGT1, SDK1, EPHX2, ITPR2, LEMD3, CSNK1G1,
RHOA, KIAA2013, FHOD3, TERF1, ALCAM, PDGFRL, DAB2IP, CLPTM1, HNRNPD, NGEF, SRSF4, TM2D3, SLC9A1, NQO2, PIGU, NDUFA10, LOC102161654, CLEC16A, TNS3, NMT2, NPRL3, LOC100512195, MINPP1, ANKRD46, TOP1,
TP53BP2, AMDHD2, NDUFB6, LRRC47, RAB18, DDHD1, AGT, LOC100525350, NRROS, OGFOD3, CD302, SPI1, DARS1, KCTD17, CACNG8, SLC25A4, PIGP, ATP1A4, MTSS1, CDK6, GSK3A, PSMD12, ATP5MC3, CDCA7L, TTC9C,
P4HA3, SYNE4, ACADVL, FBXL4, KANSL3, TAF1A, KDM2A, MXD1, DTNA, PTGER3, ZNF385A, C12orf49, MRPL20, PHYHIPL, SUOX, EBP, MGMT, POC1B, XRN2, RBM19, ELF3, DEDD, PEMT, TOP2A, NKAPD1,
ZNF280C, UNK, FAM171B, SH3GLB2, DNAJC8, GAP43, ARF5, QPRT, MFAP3, GART, CENPM, APBB2, MIR182, KCTD6, ZNF318, IARS2, TEX10, ETV3, PPIH, SMC3, JPT2, MBP, CPNE1, DR1, GIT1,
ATN1, SLC8B1, PIM1, RBM8A, PLEKHB2, CYTH2, TXN2, AAMP, FADS6, LYN, DNMBP, NOP53, HNRNPAB, SH2B3, MINDY1, SYNE1, DYRK2, RASL11B, MYD88, PRPF6, CCN2, RAB17, COLEC10, RGMA, GNB5,
TIA1, BMP1, TMX1, LOC100155572, TM4SF20, CCDC97, TMEM268, RNFT2, DCAF6, BTAF1, KATNAL1, PRRT1, F1SF13_PIG, RILPL1, ZDHHC7, TMA7, PRKCI, RELT, OGFRL1, LZTS1, ARHGAP6, DROSHA, FAM171A1, FBXO32, MMGT1,
GORASP2, TESK1, NCOR2, RAB22A, PGM1, TSC22D2, C1QTNF7, BMS1, ITGB1BP1, KHDC4, HR, RBM5, NELFE, ETFB, PLEKHA3, KIT, NDUFS1, EFHD1, KBTBD7, MRPS17, BABAM2, DHX37, EPHB4, PRCP, IGF2BP3,
BTBD9, YBX1, XKR6, SLC35A3, WBP1L, MPPE1, GLIPR2, USP6NL, PPP6R1, FURIN, ACBD3, PPIL2, THRB, FAH, AGL, IL13RA1, KLF12, PECAM1, TGFBR1, MFSD11, GID8, PGAP3, CRAT, KAT2A, SH3BGRL2,
ENC1, TAPT1, ACTC1, CAPN7, IL17F, GLIS2, RAB4A, PIGN, DHTKD1, LOC100124654, GARRE1, SS18, RETREG2, MEOX2, GCLC, INO80, GIGYF2, H2AC21, DOCK5, TTBK1, DDRGK1, CTSV, TSPYL2, GATAD2B, ABCC9,
UCHL3, IGF1R, AAK1, RYBP, PRKCE, LOC110255326, ARNT2, FMO1, ASTE1, GREB1L, MYCBP2, LOC102158088, SLC25A17, ANKRD9, LAMC2, GRIFIN, TFIP11, DDX42, LOC100521877, CUX2, RALA, HGSNAT, CENATAC, WDR26, HMGXB4,
GUCY1B1, MRPS15, SH3GL2, SELENBP1, SBNO1, CELSR1, TMEM62, PYGL, CLPTM1L, CCPG1, GMPPA, POLR2M, ANAPC2, KCTD2, SLCO3A1, PLEKHG2, C2CD5, ARG2, BAZ2B, GPR108, RTN4R, SCO1, DCDC2, ETFA, GNL3L,
PSMA5, COQ4, ANAPC1, FAM199X, GGA1, ADAMTS6, PPFIBP1, NDUFB9, CBX3, WIPF1, PCDH9, MRPL43, GAL3ST1, MARCHF5, SPNS2, PUM2, LRCH3, RPL35, UGDH, CDC42EP3, ZBTB20, GSKIP, STK17A, RAMP2, SHROOM3,
LRPPRC, HMBS, PPP1R8, VEGFD, SYNE2, EEFSEC, LRBA, KALRN, CKMT1A, SLC8A1, MAGI3, DONSON, RIPK4, PSMA3, RAB3IP, TARBP1, DLAT, TBX20, POFUT4, TBXAS1, HEATR1, LMBRD1, TMCO1, CCL5, LRRIQ4,
GAS7, PHGDH, SUPT20H, CD58, FMR1, CREB5, ANKRD27, HERC2, CNOT3, ssc-miR-455-3p, NAA25, ATG2B, I3LBH4_PIG, DHX32, DCAF17, SELENON, NIT1, TTC33, ITGA10, K7GSB8_PIG, SELL, DCAF12, SH3PXD2B, FNBP1L, C1GALT1C1,
SLC35F2, SVIL, GRAMD2B, SZT2, GALK2, TRAPPC8, CZIB, TTI2, SIDT1, HEPACAM2, FXR1, MID1IP1, WSB2, PLPP4, WDR35, UGT1A6, ATXN3, KDELR1, CTIF, KYAT3, KHDRBS3, RAB3GAP1, ING4, BMP6, NCOA4,
COPS2, CPPED1, STK10, STON2, ITPRIP, WWC1, YLPM1, S100A6, CASTOR1, PTPRK, SEC61B, TTYH2, COPS4, SARM1, RBM6, NT5DC1, NUBP1, CYP27A1, RSF1, IER3IP1, GPHN, MID2, ITGA5, CPLX1, ZDHHC16,
PRR13, NDUFS2, BCAR3, ABI3BP, RAD54B, TRMT2A, PTX3, ASXL2, ARHGEF3, GTF2E2, CEP68, MAT2B, CAVIN2, PTPRG, FAM234B, DBT, GK, GGA2, MAML3, UPRT, USP30, KIAA1755, ANKIB1, AKR1D1, TRIM26,
ZNF148, PAF1, YAP1, MIF, STYK1, LATS1, CHD6, CEBPZ, USP54, ANKRD44, USP8, ACP2, AGPAT4, MAP3K3, ZSCAN29, UCK1, PELI2, NCOA5, MUC4, SOD2, PHACTR2, PIP5K1A, ARHGAP21, ESRP1, ADAM19,
NOX5, ELL, CYP3A22, C1QTNF6, TP53, PPIG, HVCN1, SERTAD3, NCK2, CTNS, DGUOK, NRARP, STK25, A0A5G2QDW9_PIG, GALNT7, LOC110262267, ABRAXAS2, CCT6A, ANO4, OSMR, LGALS7, MMP14, PLEKHG3, TLCD3A, DNAJB11,
MARF1, ATG14, TEX2, EIF2B1, LOC102166678, CCDC71L, BLTP1, NFKBIL1, ASPDH, MCAM, MYBPC2, NDUFA8, PDIA5, CLEC14A, UBE2N, TRIT1, TCEANC, LOC100511937, SLC16A5, MICAL2, RFK, TRIM27, TAOK2, RERE, LPP,
SLC9A8, CCT7, CARS2, SMARCC2, ST6GAL1, SNX14, RABAC1, KLF4, ODR4, TADA2B, ANKRD40, IRAG1, GTF3C5, PRR30, SAP130, RHNO1, SRSF10, AKAP11, RAB11FIP4, DPYD, SH3PXD2A, RPS2, TBC1D9, PRDM4, OGFOD1,
CDK12, TUBG2, NREP, ZFC3H1, FOXP4, ZC3H14, PDE6D, ZC3H15, CLDN5, ERBB4, ZBTB43, GPR155, LSM6, CAMSAP1, JTB, KITLG, LRCH1, CAND1, COQ9, NEO1, SEC14L1, SPPL2A, KIF2A, UBE2A, MECOM,
B3GALNT2, GAB2, EIF3I, ACOT4, LOC100518170, ADCYAP1R1, CEP43, NIN, TADA2A, ZEB2, HADHA, MICAL3, RPS23, MEF2A, STS-2, ACBD5, FBXO11, ADCK5, ZBTB39, EFR3A, ADAMTS15, EHMT2, VPS37A, PRKAG1, FHL3,
NAA60, DALRD3, NSFL1C, MTARC1, PTEN, KLHDC3, GLMP, PCNX4, RTCB, KIAA0930, ZFYVE9, GOLGA1, IKZF3, PEX1, CEP95, AGAP2, TNRC6A, WDR59, SPTLC2, SLC61A1, AGK, STUB1, BCAT1, WDTC1, ETFDH,
SNX33, SNF8, TATDN2, RMDN1, MAP1B, INPP5K, PCGF2, CNTF, TCP1, RNLS, RPS19, P2RX5, ZMYND8, FRMD4A, NDUFA9, TPRA1, ABHD4, SLMAP, USP10, C1orf210, FIP1L1, LOC102162486, RIC1, ATP1B1, EDDM3B,
LRP6, CDK14, ADSL, SKIL, CTF1, RAP1GAP, MRC1, RFC2, CPXM1, SCARA3, ZNF326, EDRF1, TRIM24, COPB2, FOXJ3, MYO1E, GALNT3, RAB23, PCDH7, PRPS1, BTG1, PRRX2, STK26, POPDC2, ZMAT2,
BASP1, RARA, UBTF, VASH1, BCAS3, MCM3AP, ATP7A, PPTC7, SPTLC1, MED23, VPS35L, F1RJS7_PIG, USP32, SLC9A4, RAB13, DNAJB2, SEPTIN7, PPAT, BRD7, ILK, SMAD2, HAND2, KIF26B, SCARA5, DLX2,
ARF3, ssc-miR-30a-5p, AXIN2, CLN8, MMS19, ACIN1, DCAKD, AKIRIN1, MTCL2, TNPO1, TNRC6B, P3H1, FARP1, PDCD11, GGH, ICE1, PRUNE2, CARHSP1, A0A287B5Q2_PIG, PAPPA, ZDHHC9, BOC, DHX57, ACO2, CFAP97,
BNC2, ATP2B4, TRAF3IP2, CORO1C, LDAH, SPR, PUF60, TXNDC17, TSPAN13, DIMT1, FASTKD4, PAFAH1B3, SPOCK3, SHISA9, GDAP2, ABAT, ANXA9, CD2AP, ANKRD50, STX2, ZDHHC23, MGST2, ARMC1, RANBP1, AAGAB,
DMXL1, TMEM39A, BRI3BP, UVRAG, SCAPER, IDH3G, I3LAX9_PIG, GNPTG, USP37, BRPF3, RGS2, GTPBP4, LRRC45, RUNX3, C8orf82, C1QTNF2, EFNB2, TARDBP, IFFO2, RNF181, TM7SF3, IPO13, WDR25, ANTXR2, UHRF2,
COMMD1, UBP1, ATXN1L, LSG1, MSL2, MTA3, PUM3, CHMP4B, NFASC, CDYL, CINP, COX7C, GYPC, ARMCX2, LXN, BAZ2A, SLC25A16, ALG10, CLOCK, NHLRC2, STYX, GAPVD1, KIF2C, NUP153, KHNYN,
GMCL1, NCOA3, KCTD9, MLXIP, MMP15, LRRK1, MEGF6, STIM2, GPC4, SBSN, PARP1, CPE, AGO2, DVL1, RPL13A, SEMA3C, LMF1, CLEC1A, ENAH, TNFRSF12A, UBA6, SGSM1, CHST3, DOCK7, BDP1,
STK17B, ADAM15, METTL25, CRYZL1, SNX1, TKT, SLC52A3, GAK, CHMP4C, EAPP, ZMYM5, SLC7A9, HYCC1, METAP2, LTN1, TMEM167B, I3LLG5_PIG, PIK3IP1, FBXL19, RNF115, TRARG1, MECP2, SMARCD2, SLC6A17, IRF6,
SLC25A28, CNOT7, PSPC1, GPCPD1, EMSY, TMEM184A, TNS1, LOC100520042, CNTLN, RNF2, SLC30A1, RCC2, NAP1L1, TMEM135, ACTR3B, FUBP3, PANK4, PPARD, ABCA1, GRAMD1C, PDZD8, ARHGDIB, CD34, ARHGEF26, TIAM2,
POLR3K, EMILIN2, NRM, CILK1, EIF4A3, LOC100154128, ZCCHC14, PGAP1, FUT1, LARP4, ABCA12, GPER1, GRAMD1B, BOLA1, REV3L, PTGS1, LUC7L, TLN1, SNRNP40, PRKD3, FCHO2, TSNAX, ZNF281, EED, SIGIRR,
MIR503, TP53RK, AK2, ST7, USP1, LUC7L3, SGPP1, RBCK1, CRTC2, CEBPA, DENND10, CLPX, ADAM10, CABLES1, LIX1L, NUP93, KIFAP3, EPB41L3, CCT8, CLDN7, DCAF8, ARGLU1, NT5DC2, SLC44A3, ACVR1,
HSPA13, PHRF1, TENM2, SRSF6, PDE5A, TENM1, HIRA, EXT1, PHLPP1, CPED1, PRMT5, AEBP1, VPS16, DIPK2B, EBF1, NUP205, VCAM1, FCN2, VPS35, VPS4A, MPZL3, WDR86, GNL2, ACTL6A, HSDL1,
AP1B1, POLR2F, COG7, NHEJ1, KMO, VPS72, PAPOLG, SYNPO2L, ERP29, UBLCP1, GSTA4, RAP1GAP2, ZNF329, CHMP5, TSPYL1, CCNK, GAREM1, HS1BP3, DHX16, DDX28, PCNA, PLEKHA6, PSME1, BMI1, WSCD1,
RPE, STX3, FAXC, TMEM140, EXOSC4, NECTIN4, C6orf62, SSR1, PTPN11, BCKDK, NOP10, PPP4R4, PPP2R2C, PSMF1, TOP2B, RPS7, ERG, EGFLAM, GGT1, CARF, ST6GALNAC4, SRP72, ABCE1, ANKRD13C, PFKP,
DLGAP4, CAMKK2, ALG5, CLK2, SCIN, SEMA7A, GUCY1A1, PDGFD, STARD3, CHD8, STRBP, MIR370, RWDD4, SPOP, RANBP10, BTG3, CDC14A, IARS1, BTRC, ZKSCAN1, CCDC47, A0A5G2RGZ8_PIG, GTF2A1, PCBP4, SLC45A4,
ASXL1, MIA3, GATC, ZNF75D, NDUFA12, CD1D, GTF2IRD1, FBXO6, INPP5D, C1QL4, MAOA, PLBD2, WDR70, SMC6, RB1, DCTD, RGPD4, EIF2AK1, EMC10, ERGIC3, ST6GALNAC2, SMIM11, ANXA1, BAZ1A, LOC102164547,
PPP1R15A, SULF1, KTN1, TCEA1, POLR1D, FLVCR1, IGF2BP1, MCFD2, MTHFD2, INTS6, CHIC2, ABL2, CSNK2A2, DMXL2, NAA15, NUP210, ATG13, COL11A2, MRPS18A, DNAJC21, F1SCQ0_PIG, NUP98, IKZF4, ABCB6, KCTD5,
RBBP5, OLFML3, STX7, ADAMTSL3, FAM168A, COPZ2, HIBADH, RPL21, SBDS, DCTN2, IL17B, ENTPD5, CUL7, EMG1, ABCC10, EIF2S1, RAB7B, SLC60A2, WDR19, PPP1R9A, FGF2, ATXN7L1, TBC1D8B, SPRED1, ZFP36L2,
TLCD1, RHEB, WASF2, PDCD7, MED8, LRRC41, NRBF2, C4A, UTP18, PPIE, UTP25, SELENOS, HEATR5B, GRSF1, TBC1D23, MAP3K9, PPIL3, BMPR1A, PRORP, ORC4, STAB1, MIR383, RPLP1, MICALL2, ANGPTL2,
TCN2, MTFR1L, ABCB8, TIAL1, TSPAN14, PPP4R3A, GPX8, MVP, NUDCD1, WDFY3, EMC3, ICE2, NIBAN1, DGKD, NKD1, TBX5, ENG, FBLN2, ASIC1, SMYD2, PTPRC, RIPK1, SMARCD1, SEC22C, MIR181A-1,
MTHFD1, PKD2, LDB1, ASB13, ERBB2, RPL3, MRPL52, VTN, PLXND1, SORCS1, MIGA1, RAB2A, TDG, NXN, CAPN15, NTN1, RBM10, OSTC, RNF38, JAZF1, FBXO3, DENND1A, MAPKAPK2, ATE1, PRKAA1,
HERC4, TMEM213, MTMR2, ASB7, TMEM165, TBX4, CNOT6L, ENO1, AFG2A, IRAK1, OTUD4, GPX2, MTHFR, MRPL48, APOA4, HCFC1R1, ABHD12, EHHADH, BLOC1S2, GAA, CUEDC2, TIAM1, CD86, MMP7, USP4,
CA13, TBCK, MAP4K4, GAS2L3, DDR2, ALG2, INPP4B, NUP155, ARHGAP39, SUCLA2, NUP214, ENOPH1, MIR105-1, PSME2, SLC35F5, PRMT1, STIL, TMTC2, UFL1, TMEM170A, CHIC1, SELENOM, BCL9, XPC, DCTN5,
LOC100622590, C3, CDK16, RSL1D1, TMED8, FBXL5, TRIM47, DDIT3, CLPB, SMO, EIF1AY, ZFYVE21, MDN1, ATP6V1H, POLDIP2, XPO6, JAM3, ISG15, NFYC, LOC100154179, TAX1BP3, TRMT6, MBD5, LOC100625810, HES7,
TTYH3, PEA15, ITGA9, CRAMP1, SLC27A4, LSM2, WDR77, ARID1B, C9orf72, HEXD, AGPAT3, ARHGEF9, RANBP9, RASSF8, FH, ABHD6, GULP1, RCN2, CACHD1, RBSN, MOSPD2, F1RHI4_PIG, FUCA2, HOPX, CLMN,
NES, TTPAL, VIRMA, ZAN, SMTN, POP7, RND3, PPFIBP2, YIPF1, AARS1, BPHL, GMPR2, GLO1, SERPINB9, STK36, ATG5, ANAPC15, UBE3C, CTDNEP1, CD2, MDM2, RPP38, CD79B, TMEM41A, TPR,
FYB2, CREB1, NIT2, GOLGA3, CASC3, PSMC6, MAN2A2, PPP1R10, SEC11C, MANEA, EMP2, PRKAR1A, MTHFD2L, RTF1, EEF2K, SEPTIN11, SBNO2, TNRC6C, SNTB1, TYSND1, FAM20B, FUT8, PYGO1, GARIN5A, INTS6L,
DHX15, PTTG1IP, CDC26, WDR48, DDX10, RAB6A, PWWP3A, TAB3, VPS54, UST, TTC3, DNAJC6, TADA1, CD93, DERL1, NUAK1, HIP1, ACP3, SRP9, GSPT1, POU2F1, PTGIS, MED1, HDAC5, TOMM20,
SMARCA4, ZNF142, ENTR1, NAA50, RARG, GTPBP1, XPO7, LOC100153598, MDK, XPO4, RNF44, AZI2, SNRPG, AP2B1, AMFR, BACH1, N4BP2, RANBP3, LRIG1, TMEM222, BCAP31, RBM22, ADAP2, RBL1, RPP25L,
TRAPPC2L, ATP23, FITM2, TMEM209, PDCD4, PRRT3, EXOC5, IVD, CCDC80, SENP5, VPS8, ATP6V1C1, RAB3D, MYO1B, ASAP1, PCBD1, SCAF8, TAGLN, GOLIM4, TRMT112, DHCR7, CNIH1, SEC22A, E2F4, ZFYVE1,
STAT5B, PARD6B, RPS6KB1, NEK4, BRD10, ECHDC2, NT5C2, TOX4, LOC100524873, WDR11, ASH2L, GMDS, DET1, ATL2, FAM204A, APAF1, HCCS, UBALD2, MIS18BP1, FARSB, EPHB3, C7orf25, SGCD, PDLIM5, MRPL19,
SPRED2, SNX19, ANKRD34C, TMOD2, EDEM2, SENP1, SLC71A1, SIDT2, TAPBPL, CHST10, CDC42SE1, ZBP1, EVI5, SP6, ATP2C1, CACNA1D, TASOR, SLC10A3, MON1A, RBPJ, ACAA2, METTL6, C18orf25, SORL1, AGPS,
ZCCHC24, EIF1AD, RPRD1B, H2AC12, BAG5, PSME4, RGS16, LOC100623255, ICA1, CYRIB, ZNF384, ADH5, SLC43A2, VMP1, REPS2, MRPS6, DENND6A, GTF2I, TCF7L1, KANSL1, PSMC1, HIGD2A, NSUN2, EMCN, LOC100513889,
SUPT6H, ZNF280B, RELL1, TMEM191C, SPAG9, AFF2, OSTF1, RPS6KA3, RPS27A, SPAM1, UACA, MIR212, INPPL1, PDXK, LIN54, GALNT2, PRRG1, SRXN1, RHOF, YWHAG, WNK1, I3LKY7_PIG, LOC100515837, ANKRD16, IFT52,
JUNB, GSR, SLC25A36, MRPL3, CPSF6, FCHSD2, PHEX, CYP7B1, COMMD4, BCL11A, PLEKHM2, TBC1D5, PACSIN2, PDPR, TOR3A, DCX, STEAP3, FGFR1, CSDC2, NDEL1, GOLGA7, SLA-6, SLC25A20, ZNF445, ZCCHC2,
TTLL1, SMARCC1, VLDLR, GJA5, LRATD2, DNAJC14, HYI, PRMT2, TXNRD1, CDH11, MADD, TPD52, GCNT1, NSF, TSN, NTRK2, MPZL2, DAAM1, SH3RF1, LOC100512873, P2RY6, MPHOSPH8, STAG1, CDC42BPA, GOPC,
CDK5RAP3, ARFGEF3, ADRA2A, CAB39L, MARVELD2, ZNF740, ZBTB38, FKBP15, BNIP1, GGT6, EFHC1, A0A287AW63_PIG, ECHS1, TMEM184B, POLR3D, BABAM1, GLRX3, MBTPS2, MID1, CTTNBP2NL, ERN1, EPCAM, MAPK4, SLC16A13, ATP5MK,
XPNPEP3, CDH13, ULK1, ARL1, TMEM63B, C11orf54, MICU1, EPB41L1, LOC102165849, AKR7A2, CEP192, LCP1, ZNF703, PDCD1LG2, SCYL3, CEBPG, KDELR3, SYNGAP1, HSDL2, CHMP2B, MIR326, HINT1, PDE1A, SMPD1, TMBIM4,
DDX54, TSKU, UBE2H, TMUB2, DYRK1B, NCL, MIR224, OAS2, NEBL, WNT4, CNNM3, INTS14, NDUFS6, IAH1, INTS3, HMGB1, DGKA, TOR1AIP2, SUCO, FBH1, GTF2B, MTARC2, IL17D, SPO11, NKRF,
LIF, PRUNE1, IDS, CHURC1, PLA2G7, CSGALNACT2, AP5S1, ELP2, SLC16A12, TUBB1, SPRY1, RXRB, ELF2, XPOT, SNAP23, PHF12, AHCTF1, FEZ2, UBXN1, CORO2B, DGKQ, SMURF1, NONO, MAP2K4, TP53INP2,
GPC1, GGCX, TSPAN12, ARHGAP12, SGSM2, CD84, QRICH1, PODXL, TBC1D22B, HYCC2, LRRN4, JARID2, GATA2, SDF2, ASB1, OAF, ESF1, CAPZA2, AMMECR1, VMA12, PLCG2, C2orf76, SNX17, FBXO42, LOC100738642,
GOLT1B, P4HA1, TRAPPC4, MIMS2, PSMB7, SPATS2, LRRC57, CEP170B, MCUR1, HAND1, PITPNM2, SMARCAD1, TIMM50, OCRL, MAPK14, ATP11C, GDF11, HOXA10, CSMD1, MRPS2, PTAR1, NAA10, SIRAL2, PRKCH, MIR185,
MAP3K2, PLXNA4, MTSS2, LIPE, STK3, USP12, NPEPL1, TAF11, SPCS3, TMEM231, CNOT8, VAMP4, STX17, GFM1, LOC641352, ITGA8, GRIN2A, USP40, PPP6R2, ATG7, TNFRSF11A, SPTAN1, LOC100153468, TMEM70, SIAE,
LAMA4, USPL1, HDAC9, NDUFB5, SLC10A7, RAB27B, POLR2B, ZNF618, NOTCH4, MTUS1, CD109, LOC100622780, DUSP12, TCEAL8, SLC25A1, PCSK7, EXTL3, LMF2, GPAA1, UBL5, RUVBL1, ADGRL2, SCFD2, KCTD20, NUP133,
PLOD2, ATG3, ACKR3, TMTC3, CHPT1, PES1, MAML2, TAL1, DCT, MGAT4A, CMTR2, GPT2, RNF114, PPP1R15B, UFM1, AREL1, MBTD1, SYMPK, DNAJB9, DDHD2, CGNL1, CDS1, IFNGR1, SLC22A23, PMPCB,
SHISAL1, NEDD4L, COX10, S100A12, UBXN4, UNC50, SORBS2, TNPO2, ANAPC13, IKZF5, CDK19, LTA4H, ANGEL1, LCN2, HDAC2, ARHGAP32, HSF2BP, RNGTT, KCTD10, KAT7, TEAD4, ADO, SH3GLB1, SLC37A4, NDUFA3,
RNF111, SLC35H1, COG5, ABCA7, VWF, LDLRAD3, UFSP2, MCU, FGL2, F1RXG7_PIG, ANK2, MFN2, DNTTIP2, C14H12orf43, INVS, GPBP1L1, EIF2B2, MIR1343, DECR2, TSEN15, ADD1, ITSN2, PTPRA, WTAP, SP2,
MARCKS, ALDH9A1, SLC25A35, ALDH18A1, XK, DNM3, ATAD2B, MXI1, LONRF1, CNOT2, LIN7C, MRPL45, FCER1G, COPS8, GORASP1, MAPK6, KAT6B, METTL16, PARL, PARP16, RALB, KLF7, CEP20, TCF4, DKC1,
HP1BP3, MAU2, DENND4A, PIP4K2C, ATRNL1, TFAP2A, SSBP1, TFB1M, QTMAN, OFD1, GPANK1, GNB2, HIGD1A, SLC16A6, SMG5, PDS5B, GREB1, ABHD13, PPP1R3B, PRR14L, NAV1, NANOS1, CYC1, H1-3, FAM76A,
RHOJ, ANP32A, SCLY, PDE3A, ITIH5, ITPK1, CGN, C2CD2, NOCT, TSHZ1, NDUFS7, SLA-DMA, GLS, NSUN4, NME1, FAM53B, NOL11, RABIF, UPF3B, ITGA6, STAT2, RNF224, FAM174B, HMOX2, UQCRC1,
ATG9A, ZC3H13, C1orf74, PLK4, GPAM, PFN1, FBRSL1, SYT17, TRUB2, STX18, SPECC1L, GPATCH2L, IKBKB, SS18L2, COL12A1, COMT, CTSL, UBE2Q1, WASL, TOMM7, FGD4, CDK10, UQCRFS1, CSF3R, ABCF2,
LAMTOR4, TANC1, SLC25A11, ARSJ, LOC100515643, CADM1, MED7, DOCK4, HYAL4-2, DEPDC5, AHCY, SMPD2, VTI1A, NHERF1, NEDD9, CYTH1, MCCD1, BRK1, MEX3A, HPS3, ERI3, MRPL38, RNF5, PLEKHM3, FHIP2B,
RDH11, MBD2, MST1R, TP53BP1, CBX5, GIT2, I3L9Z6_PIG, TEP1, ACACA, SHC1, ETS2, DNAJA1, ELOA, IKBKE, VANGL1, IFT46, PGS1, USO1, RAB30, SCRN2, UBE3B, FRZB, LPIN3, ASCC1, SLC2A10,
TERF2, LANCL2, DOP1A, GLYCTK, EIF3E, LRRFIP2, AGO1, LRRFIP1, TAB2, DDX47, TRAF5, CHRNA9, MESD, PSMD1, ANKRD12, TMEM127, THRA, PPP2R5A, OCIAD2, IP6K1, TEAD3, SMARCAL1, AP2A1, MADCAM1, PLAT,
COQ2, NPTX1, CITED1, SIPA1L1, TXNL1, PARK7, CASD1, MAP3K13, APCDD1L, BRPF1, MED15, MYNN, NASP, KCNC2, GNG2, CSRNP1, UBXN7, SH3BGRL, CSTF2T, CIAO1, DDX55, GLB1L, DPP8, MITF, ALKBH5,
SPRY2, AQP3, LYPLA1, CIB1, GIGYF1, ENSA, MIR338, TRIAP1, CARM1, PAFAH2, A2ML1, ZMIZ1, TRAF1, ARL8B, CRYGN, GLCCI1, SLC38A9, CCRL2, PTPN3, RNF121, AASDH, NAGA, ZDHHC2, DECR1, SKIC8,
RAPGEF2, NCSTN, LOC100624329, ZFAND2B, PEAK1, INPP4A, MAZ, TMEM33, PPP2R2A, DNAJC1, CASP8AP2, FRMD4B, CCNDBP1, EGFL8, CERS5, UQCR10, RPS6KC1, MRPL14, LOC110258087, MNAT1, AGO4, RPF2, BUD13, FAF1, NR2C2,
PDP1, PTPRS, DAZAP1, MYH14, KDM5C, JAG2, SMG7, CASR, PLEKHF1, TMEM131L, INHBA, FRAS1, ZNF217, NR4A3, EMP3, JCAD, TBC1D1, TTLL12, BRD3, IL4R, UBFD1, ZFYVE26, USP38, MMUT, MAPKAPK3,
TULP4, MRPL47, MYLK, CCNT1, MYO5B, PARN, EYA3, ADGRF1, ACOX3, PDK3, VAX1, PEX19, MAP3K7, BLNK, EDNRA, SLC9A6, BPNT1, NR2C2AP, MYSM1, CBFA2T2, MEA1, HCFC2, FXR2, ACVR2A, C14orf119,
LOC100524144, GATA6, NPR1, OTULINL, STOM, SLC25A24, AUP1, DNASE1L1, EPG5, PRDX3, SECISBP2, LSMEM2, DLX3, HYPK, PPP1R13L, CPEB3, DESI1, ELN, ACOT9, NDUFB4, PSMD7, BCOR, DCAF11, POM121C, BLTP3A,
NDFIP1, IQSEC1, F1S0K0_PIG, ASB6, MYO5A, SEMA4A, TMEM183A, FXYD7, PRSS36, MAP1LC3B, RNF26, NAALADL2, CAMK1, DPCD, TMBIM1, SETBP1, RASSF2, SSPN, ASL, NUTF2, RBM18, MAP3K1, ASB3, EIF3K, SEMA4D,
PTPRJ, CYP2A19, SOCS5, PTPN21, FAM114A2, PPIL4, STAT1, SRGN, PPHLN1, FCF1, LOC100522887, NAA30, SRSF5, RPA3, TMED3, SH3BP5L, LAMC3, APPBP2, TAP1, DDX24, ORAI3, AVEN, GPRC5C, YKT6, TPM2,
GPS2, CCNH, PSMD8, USF3, PDPN, CCDC39, PINX1, VEZF1, RAB36, VGLL4, PDE10A, CTDSP2, BLOC1S1, RCSD1, SQOR, PEBP1, LOC100517129, NME6, VAV3, EEF2, SLC22A17, COL4A2, BSCL2, CDKN2AIP, INTS12,
MPDU1, CWC25, CCNC, DDX50, ALG8, SCAF4, ANAPC16, DST, CUL2, PHETA2, LIMK2, NIPAL1, FBXW4, AIPL1, MKNK1, PCCB, POLDIP3, CRKL, SLC45A3, TMX3, RFLNB, RNF125, MDFIC, ATP6V1C2, IFIT5,
ATF7, DSP, MIR195, TSTD2, MGRN1, PGP, EIF3J, HOXB3, CALCOCO2, SPOPL, EXOSC10, LRCH4, TAF2, SPART, ATP13A4, BSDC1, PFAS, ANKH, ZHX1, UBR3, AGPAT1, SLC12A6, PPP1R7, LOC102159861, TRPC1,
FBXW5, RIPK2, FGD1, ELL2, RAB11FIP1, COPS7A, LSR, ERO1A, POLD3, NEDD8, PIAS1, MIF4GD, ARMCX3, PIP4P1, SMPD4, RNF139, PEX6, BAIAP2L2, HSPG2, SLC39A1, ELF4, TRERF1, LDB2, PDAP1, TMEM68,
PISD, RCOR3, EMC4, PLOD3, EXOSC9, TEX264, AAR2, A0A5G2QE41_PIG, ARL6IP5, PABPC1L, ZNF292, OSBPL3, IGSF3, CCT5, A0A287B4H3_PIG, PPARGC1A, BAIAP2, C6H19orf33, ARHGAP17, NDUFB2, MAD2L1BP, PRPF40A, AKAP9, FAM3C, SLC30A7
